Organism: Arabidopsis thaliana
Source: Gene Ontology annotations
Aspect: molecular function
Evidence codes: IBA biological aspect of ancestor; IEA electronic annotation; IMP mutant phenotype

Genes annotated directly (1):
- QPT (quinolinate phoshoribosyltransferase): enables, IMP PMID:16698895; IEA; IBA

GO term: nicotinate-nucleotide diphosphorylase (carboxylating) activity
Catalysis of the reaction: CO2 + diphosphate + nicotinate D-ribonucleotide = 5-phospho-alpha-D-ribose 1-diphosphate + 2 H+ + quinolinate.
Identifier: GO:0004514
Synonyms: nicotinate-nucleotide pyrophosphorylase (carboxylating) activity
Parent terms: is a pentosyltransferase activity
